Organism: Homo sapiens
Source: Enrichr library Rummagene signatures
Set type: gene sets mined from supplementary tables of open-access papers
Resource: https://rummagene.com/

Labelled down (201):
ABI3BP, ADAM19, ADAMTSL1, ADGRD1, ADGRG6, ADM2, AFF3, ALOX5AP, ALPL, ANKRD1, ARHGEF5, ARSI, B3GALT2, BACH2, BAIAP2L1, BEND7, BMPR1B, CACNA1H, CCIN, CCL7, CCN2, CCN3, CCN5, CD274, CDH10,
CDKN1C, CEACAM1, CEACAM21, CEACAM5, CEACAM6, CEACAM7, CEMIP, CFI, CH25H, CHRD, CLEC14A, CLEC3B, CLIP1, CMKLR2, CNKSR2, CNN1, COL12A1, COL14A1, COL1A1, CPED1, CTSS, DACT1, DBNDD2, DCT, DOCK10,
ENPP2, EPHA2, EPSTI1, ETNK2, EVA1A, EXTL1, F2RL1, F2RL2, FAM180A, FAM216B, FAP, FCRLA, FGF1, FGF2, FMN1, FMNL1, FRMD6, FRMPD4, GALNT5, GALNT6, GBP1, GBP2, GBP3, GFRA1, GPR158,
GREM2, HECW2, HOXB9, HSPB7, HSPBAP1, HTR2B, IER3, IFI27, IFI27L1, IFI27L2, IGFBP3, IGSF10, IL1A, IL6, INHBE, IRAG1, ISLR, ITGA11, JHY, JUP, KANK4, KCND3, KCNS1, KCTD16, KIRREL3,
KLF2, KLHDC7B, KLK13, KRT18, KRT19, KRT33A, KRT7, KRT8, KRTAP1-1, KRTAP1-3, KRTAP1-4, KRTAP1-5, LDB2, LGALS2, LIMS2, LRRC15, LRRC17, LRRC2, MARCHF4, MCHR1, MEGF6, MEOX1, MFAP2, MMRN2, MYCT1,
MYOCD, NEDD9, NEK10, NGF, NHSL2, NPY4R, NPY4R2, NRG1, NRXN3, NUAK1, OLFML1, OLR1, OPCML, P2RY6, PCDH1, PDE1A, PDE1C, PEAR1, PI16, PIP4K2C, PLA2G4C, PLA2G5, PLAT, PLEK2, PODN,
POSTN, PPP1R13L, PRR15, PSG1, PSG3, PSG4, PSG6, PSG7, PSG8, PSG9, PTPRB, PYCR1, RASGRP1, RASSF9, RCAN1, RELN, RGMB, RGS4, RGS7, RHOJ, RIMS2, RTN4R, RTP4, SAMD3, SCG2,
SCN9A, SEMA3D, SERPINB7, SERTAD4, SLC14A1, SLC4A4, SNCG, SORBS2, SPP1, SSTR1, STRA6, SULF1, SUSD3, TAGLN, TECTB, TENT5B, THBS1, TIMP3, TMEM51, TMEM92, TNC, TSPOAP1, TXLNB, WNT2, XAF1,
ZNF467

Set: PMC6535786-ijbsv15p1104s1.xls-down-id
Study: PMC6535786
